GO term: maturation of LSU-rRNA from tricistronic rRNA transcript (SSU-rRNA, 5.8S rRNA, LSU-rRNA)
Species: Drosophila melanogaster
Database: Gene Ontology annotations
Description: Any process involved in the maturation of a precursor Large SubUnit (LSU) ribosomal RNA (rRNA) molecule into a mature LSU-rRNA molecule from the pre-rRNA molecule originally produced as a tricistronic rRNA transcript that contains the Small Subunit (SSU) rRNA, 5.8S rRNA, and Large Subunit (LSU) in that order from 5' to 3' along the primary transcript.
Identifier: GO:0000463
Parent terms: is a maturation of LSU-rRNA
Child terms with annotated genes: cleavage in ITS2 between 5.8S rRNA and LSU-rRNA of tricistronic rRNA transcript (SSU-rRNA, 5.8S rRNA, LSU-rRNA) (3)
Aspect: biological process
Evidence codes: IBA biological aspect of ancestor; IEA electronic annotation; ISS sequence or structural similarity

Genes annotated directly (4):
- RpL35 (Ribosomal protein L35): involved in, IEA; IBA
- CG5033 (uncharacterized protein): involved in, IBA; IEA
- CG6724 (uncharacterized protein): involved in, ISS; IEA
- CG4364 (uncharacterized protein): involved in, ISS; IBA; IEA

Genes annotated directly: involved in, IBA (18):
CG12288 CG12499 CG12608 CG14543 CG1463 CG18178 CG32344 CG3817 CG8204 CG8939 CG9123 Ip259 Non3 pit ppan Rbm13 RpL7 RpL7-like

Further genes annotated to more specific terms (3):
- RpL37-2 (Ribosomal protein L37-2)
- RpL37-1 (Ribosomal protein L37-1)
- CG8414 (uncharacterized protein)
